Organism: Homo sapiens
Source: Enrichr library DSigDB
Set type: genes related to a drug: targets, kinase assay hits, perturbation signatures and literature links
Resource: http://tanlab.ucdenver.edu/DSigDB/DSigDBv1.0/

Genes (23):
CASP9, TSHR, RPS6KB1, MAPK3, NFE2L2, EHMT2, NR3C1, CFTR, BAX, MCL1, XIAP, CASP3, BCL2, PPARG, STK11, ESR1, HTRA2, BID, MAPK1, BCL2L1, RPS6, CASP8, AKT1

Set: lonidamine CTD 00000839
